Organism: Mus musculus
Source: MSigDB 2026.2.Mm, GO biological process

Members (599):
1700009N14Rik, 2700049A03Rik, A1cf, Aacs, Abat, Abca12, Abcc8, Abcg1, Acd, Acsl3, Acsl4, Actr3, Acvr1c, Adam9, Adcy5, Adcy8, Adipoq, Adora2a, Adra2a, Adtrp, Agt, Agtr2, Ahi1, Akap1, Akap5,
Akt1, Akt2, Aldh7a1, Aldoa, Alox5, Ang, Ang2, Ang4, Ang5, Ang6, Angpt1, Ank3, Ankrd1, Anp32b, Anxa1, Anxa5, Apbb1, Apbb3, Apod, Apoe, App, Arf1, Arf6, Arfip1, Arhgap44,
Arhgef5, Arpc2, Arrb1, Asph, Atg7, Atp13a2, Atp2c1, B3gat3, Bad, Bag3, Baiap3, Bard1, Bcap31, Bglap2, Birc5, Blk, Bmal1, Bmp4, Brca1, Brsk2, Bsg, C1qtnf12, C1qtnf3, C2cd2l, C2cd5,
Cabp1, Cacna1c, Cacna1d, Cacna1e, Cacna2d1, Cacnb3, Cacng4, Camk1, Camk2n1, Camk4, Camp, Capn10, Cartpt, Cask, Casr, Cck, Ccl2, Ccl5, Ccn3, Cct6a, Cd200, Cd2ap, Cd36, Cd38, Cdc42,
Cdh1, Cdk1, Cdk16, Cdk5, Cdk5r1, Cdkn2a, Cela2a, Cemip, Cep120, Cep131, Cep135, Cep192, Cep290, Cep295, Chchd4, Chga, Chp1, Chp2, Chrm1, Cib1, Cln3, Clock, Cnr1, Cnst, Commd1,
Coro2b, Cpap, Cplx1, Cpt1a, Crh, Crhr2, Csk, Csprs, Ctdspl2, Ctsd, Cwh43, Cyp51, Dctn1, Derl2, Derl3, Dmap1, Dmtn, Dnaja1, Dnajc1, Dnm1l, Doc2b, Dph3, Drd2, Drd3, Drd4,
Dynll1, Ect2, Edem1, Edem2, Efcab7, Efna5, Egf, Egfr, Ei24, Eipr1, Emd, Ensa, Eny2, Ep300, Epb41l1, Epb41l5, Epha5, Epm2a, Erbb2, Ergic3, Erlec1, Erp29, Exoc4, Exph5, F2r,
F2rl1, Fam170a, Fam3d, Fam76b, Fermt1, Ffar1, Fga, Fgb, Fgg, Fkbp1b, Flna, Fndc1, Foxa2, Foxo1, Frat1, Frat2, Frmd4a, Fto, Fyn, G6pc2, Gapvd1, Gas6, Gbp4, Gcg, Gck,
Gdi1, Ghrl, Ghsr, Gip, Gipr, Gja1, Gja5, Gli3, Glp1r, Glrx, Glud1, Glul, Gm49336, Gnao1, Gnas, Gnaz, Golph3, Golph3l, Gper1, Gpld1, Gpr27, Gpr39, Gpr68, Gprc6a, Grin2a,
Gripap1, Gsk3b, Hadh, Hcar2, Hcfc1, Hcls1, Hdac1, Hdac3, Hdac6, Hif1a, Hm629797, Hmgcr, Hmgn3, Hnf1a, Hnf4a, Hnrnpm, Hpca, Hras, Hsp90aa1, Hsp90ab1, Hyal2, Ice1, Idh2, Idua, Ier3ip1,
Ifi27, Ifnb1, Ifng, Igf1, Il12a, Il12b, Il13, Il1a, Il1b, Il6, Inhbb, Inpp5k, Ins1, Ins2, Ipo5, Irs1, Irs2, Isl1, Itgam, Itgb1bp1, Jagn1, Jak2, Jup, Kcnb1, Kcne1,
Kcnj11, Kcnj6, Kcnk16, Kcnn4, Kcnq1, Kif20b, Kif3a, Kif5b, Klf7, Krt20, Lcp1, Lep, Lepr, Lrp1, Lrp2, Lrp5, Lrrc8a, Lypla1, Lyplal1, Madd, Map4k4, Mapk1, Mapk14, Mavs, Mcu,
Mdfic, Mdm2, Midn, Mief1, Mief2, Mir130a, Mir200a, Mir410, Mllt6, Mlxipl, Mmp13, Mpc2, Mrgpre, Mtcl1, Mtnr1a, Mtnr1b, Mup1, Mup11, Mup2, Mup3, Mup4, Mup5, Myh10, Myh9, Myo18a,
Myo1c, Myom1, Myrip, Myt1, Nadk, Ncoa6, Ndel1, Ndfip1, Ndfip2, Ndufaf2, Nedd1, Neo1, Neurod1, Nf1, Nfkbia, Nkx6-1, Nlgn2, Nmu, Nmur1, Nnat, Nolc1, Nos1, Nos2, Npff, Nr0b2,
Nr1d1, Nr1h2, Nr1h3, Nr1h4, Nrxn1, Nsd2, Nucb1, Nup54, Nup62, Nutf2, Oaz1, Oaz2, Oaz3, Oga, Ogt, Ooep, Oprm1, Or51e2, Os9, Osbp, Oxct1, P2rx7, P3h1, Pak1, Pard6a,
Park7, Pck2, Pcm1, Pcnt, Pcsk1, Pdcd10, Pde1c, Pde3b, Pde4c, Pde8b, Pdx1, Pdzk1, Peg12, Per2, Pfkfb1, Pfkfb2, Pfkl, Pfkm, Pgrmc1, Picalm, Pick1, Pik3r1, Pik3r2, Pim3, Piwil4,
Pkdcc, Pkia, Pkig, Pla2g6, Plk3, Pofut3, Pofut4, Ppard, Pparg, Ppia, Ppid, Ppm1a, Ppm1f, Ppp3ca, Ppp3cb, Prkaca, Prkcd, Prkce, Prkcq, Prkcz, Prkd1, Prkn, Prnp, Prpf4b, Prr5l,
Psen1, Psmd9, Ptger3, Ptger4, Ptgs2, Ptp4a3, Ptpmt1, Ptpn1, Ptpn11, Ptpn14, Ptpn22, Ptpn23, Ptpn5, Rab11a, Rab11fip1, Rab11fip3, Rab11fip5, Rab23, Rab29, Rab34, Rab8a, Rac1, Rack1, Ran, Rangap1,
Rap1gds1, Rapgef3, Rapgef4, Rasl2-9, Rbm22, Rbp4, Rest, Rfx3, Rfx6, Rhbdd3, Rhbdf1, Rhbdf2, Ripor1, Rph3al, Rptor, Rsad2, Rufy3, Rxra, Scfd1, Sec24a, Selenok, Septin8, Sergef, Serp1, Sfn,
Sh3tc2, Shh, Sidt2, Siglech, Sirt1, Sirt3, Sirt4, Sirt6, Sirt7, Slc12a2, Slc16a1, Slc1a1, Slc25a12, Slc25a22, Slc2a2, Slc30a8, Slc7a11, Slc8b1, Slc9b2, Smo, Snap25, Snap91, Snx12, Snx3, Sox4,
Sp100, Spidr, Src, Srcin1, Srebf1, Sri, Srrm3, Sstr5, Stom, Stx4a, Stxbp4, Stxbp5l, Sumo1, Svip, Sybu, Syt4, Syt7, Syt9, Sytl4, Tardbp, Tbc1d1, Tcaf1, Tcaf2, Tcaf3, Tcf7l2,
Tcirg1, Tcp1, Tek, Tenm1, Tent2, Terf1, Tfap2b, Tgfb1, Tgfb2, Tgfb3, Tgs1, Tiam1, Tlr2, Tlr4, Tm7sf3, Tmed10, Tmem132a, Tmem181a, Tmem97, Tnf, Tnfrsf1a, Tomt, Tpr, Trem2, Trh,
Trim28, Trim50, Trpa1, Trpm2, Trpm4, Trpm5, Tsg101, Ttn, Tunar, Txn1, Uaca, Ubac2, Ube2g2, Ube2j1, Ubr5, Ucn3, Ucp2, Ufm1, Uhmk1, Umod, Unc13b, Uqcc2, Usp17le, Usp7, Uts2,
Vamp2, Vamp4, Vamp8, Vegfc, Vps28, Vps35, Vsnl1, Wipf1, Wls, Wrap53, Wwp2, Xbp1, Xpo1, Xpo4, Yod1, Ywhab, Ywhae, Zbed6, Zc3h12a, Zdhhc2, Zfand1, Zfp384, Zic1, Zpr1

Gene set: GOBP_REGULATION_OF_ESTABLISHMENT_OF_PROTEIN_LOCALIZATION
regulation of establishment of protein localization
Exact source: GO:0070201
